Structure: AIZR
Species: Caenorhabditis elegans
Database: WormBase anatomy annotations
Description: Amphid interneuron
Identifier: WBbt:0003957
Parent terms: is a lateral ganglion right neuron; is a AIZ; is a head neuron; is a embryonic cell

Genes expressed here (35):
- gab-1 (Gamma-aminobutyric acid receptor subunit beta): WBPaper00050266
- glr-4 (GLutamate Receptor family (AMPA)): WBPaper00060815
- ceh-43 (Homeobox domain-containing protein;Homeobox protein ceh-43): WBPaper00060123 | enriched, WBPaper00061340
- kal-1 (WAP-type 'four-disulfide core): WBPaper00004727; WBPaper00005236
- flp-12 (FMRF-Like Peptide): WBPaper00060815
- coel-1 (Tubulin-specific chaperone cofactor E-like protein): WBPaper00044287
- lin-11 (Protein lin-11): WBPaper00003025; WBPaper00004727; WBPaper00004906; 2 more
- gpa-3 (Guanine nucleotide-binding protein alpha-3 subunit): WBPaper00002707; WBPaper00060815
- nmur-1 (G-protein coupled receptors family 1 profile domain-containing protein): WBPaper00059641
- odr-2 (Homolog of Odr-2 (Two);Protein quiver;Protein sleepless): WBPaper00004498; WBPaper00060815 | enriched, WBPaper00061340
- flp-22 (SPSAKWMRF-amide 3): WBPaper00024197
- gpa-11 (Guanine nucleotide-binding protein alpha-11 subunit): uncertain, WBPaper00060815
- cnb-1 (EF-hand domain-containing protein;Protein phosphatase 2B regulatory subunit cnb-1): WBPaper00005148
- zag-1 (Zinc finger E-box-binding homeobox protein zag-1): WBPaper00055360; WBPaper00060123
- acc-2 (Acetylcholine-gated chloride channel subunit acc-2): WBPaper00049020; WBPaper00060815 | enriched, WBPaper00061340
- lgc-38 (Gamma-aminobutyric acid receptor subunit beta): WBPaper00050266
- eat-4 (Major facilitator superfamily (MFS) profile domain-containing protein;putative vesicular glutamate transporter eat-4): WBPaper00038117; WBPaper00044482; WBPaper00060815 | enriched, WBPaper00061340
- cam-1 (Tyrosine-protein kinase receptor cam-1): WBPaper00003851
- madd-4 (Protein madd-4): uncertain, WBPaper00040335
- ntc-1 (Nematocin): WBPaper00041684 | uncertain, WBPaper00041683
- ser-2 (G-protein coupled receptors family 1 profile domain-containing protein;Tyramine receptor Ser-2): WBPaper00006180; WBPaper00024620 | enriched, WBPaper00061340
- tax-6 (Serine/threonine-protein phosphatase 2B catalytic subunit): WBPaper00005148 | enriched, WBPaper00061340
- exc-7 (RRM domain-containing protein): WBPaper00058767
- mec-3 (Mechanosensory protein 3): uncertain, WBPaper00001237
- npr-2 (G-protein coupled receptors family 1 profile domain-containing protein): WBPaper00046166
- ceh-16 (Homeobox protein engrailed-like ceh-16): WBPaper00060123 | enriched, WBPaper00061340
- lin-41 (Protein lin-41): WBPaper00061922
- unc-86 (Transcription factor unc-86): WBPaper00001357; WBPaper00060123; WBPaper00060815 | enriched, WBPaper00061340
- kin-29 (Serine/threonine-protein kinase kin-29): WBPaper00005098
- gtr-1 (G_PROTEIN_RECEP_F1_2 domain-containing protein): WBPaper00042213
- mod-1 (Serotonin-gated chloride channel mod-1): WBPaper00032881; WBPaper00040967
- inx-19 (Innexin-19): WBPaper00029404; WBPaper00041675
- syg-2 (Nephrin;Synaptogenesis protein syg-2): enriched, WBPaper00061340 | uncertain, WBPaper00033047
- lgc-37 (Ligand-Gated ion Channel): WBPaper00050266
- pkc-1 (Protein kinase C;Protein kinase C-like 1B): WBPaper00025220 | enriched, WBPaper00061340

Genes expressed here: WBPaper00060123 (16):
- ceh-100 (Homeobox domain-containing protein)
- ceh-20 (Homeobox protein ceh-20)
- ceh-21 (Homeobox protein ceh-21)
- ceh-30 (Homeobox protein ceh-30)
- ceh-38 (Homeobox protein ceh-38;One cut domain family member)
- ceh-39 (Homeobox protein ceh-39)
- ceh-41 (Homeobox domain-containing protein)
- ceh-44 (Homeobox protein cut-like ceh-44)
- ceh-48 (One cut domain family member)
- ceh-58 (Homeobox domain-containing protein)
- ceh-74 (Homeobox domain-containing protein)
- ceh-82 (Homeobox domain-containing protein)
- ceh-88 (Homeobox domain-containing protein)
- cog-1 (Homeobox domain-containing protein)
- unc-62 (Homeobox protein unc-62)
- zfh-2 (Zinc Finger and Homeobox;Zinc finger homeobox protein 4;Zinc finger protein)

Genes expressed here: enriched, WBPaper00061340 (288):
frpr-18, cla-1, apt-9, snn-1, cah-2, mfsd-6, B0222.15, tor-2, nep-26, F19F10.1, clc-3, irk-1, Y48G1BR.1, acr-12, F09F9.5, nrx-1, fox-1, cutl-28, nas-8, tba-9, lgx-1, T04C9.1, ast-1, C16C8.16, W05H12.1,
asp-14, mct-4, npax-2, frpr-13, F38B2.4, unc-7, Y59A8B.21, ptrg-1, lgc-4, nlp-36, C30A5.16, sipa-1, tpan-1, F28E10.1, Y116A8C.19, C14A11.5, lips-5, snt-5, Y39B6A.42, W04G3.7, drap-1, gpr-158, vhp-1, casy-1, C14A11.2,
unc-41, spp-4, F23A7.1, M01E5.4, ugt-50, Y53F4B.20, clec-221, npr-15, ctbp-1, F57B7.2, nlf-1, egg-4, par-4, F35H12.6, nhr-87, his-34, rund-1, F14H8.8, pdzd-8, F30F8.5, cnt-2, T09B4.2, tsp-14, rgs-6, enu-3.3,
nac-3, ZK616.2, F13C5.1, tag-191, nssp-73, ptp-3, nssp-7, sto-2, ZC443.4, ZK813.4, C45H4.14, piit-1, fkh-3, cdgs-1, snt-1, mdl-1, mgl-3, rog-1, F36D4.4, sad-1, F23C8.14, F38B7.11, mex-6, unc-104, aat-3,
igcm-4, Y46H3A.4, dyc-1, qui-1, W07E11.1, fdr-1, calf-1, ddr-1, dnj-16, tsp-7, unc-36, Y4C6B.2, clec-42, ZK54.3, sbt-1, sahd-1, M01H9.5, F54E4.3, lgc-49, Y57G11C.46, skr-12, fbxb-24, rrf-2, atat-2, cdka-1,
Y57G11C.1144, unc-1, K03A11.5, catp-1, toca-1, ZC581.9, jkk-1, shw-3, smvt-1, D2023.3, dbd-17, R09H10.1, pmr-1, F23C8.13, C54G7.1, mec-2, tag-276, ida-1, col-132, nlp-7, Y54G2A.26, rab-3, fipr-2, npr-31, saeg-1,
miro-1, cyp-35A5, F16B3.3, cbn-1, Y60A3A.24, C10A4.1, aps-2, col-175, egl-47, nssp-50, C45B11.8, Y57A10A.4, lin-10, rpm-1, nssp-47, F28G4.4, unc-34, nssp-5, prhg-1, T15B7.1, nhr-19, sue-1, ZC487.1, nspa-10, pals-8,
msi-1, C01G5.25, sol-2, Y43F8B.24, atgp-1, R10E12.2, syd-1, Y5H2B.3, Y34D9A.8, irg-1, Y38H6C.20, unc-76, C01G12.13, dop-1, C29H12.6, unc-77, enu-3.5, ric-4, C13G5.2, ubql-1, syp-1, H24K24.2, T14G8.4, svh-5, efn-2,
gda-1, B0393.7, inx-1, ins-17, ZC449.8, nhr-202, Y69E1A.4, tmem-132, lgc-31, nhr-37, nlp-53, ZK1073.2, col-104, snt-4, C50D2.2, hil-7, maco-1, H03E18.2, F35B12.10, F18E9.1, idpp-6, nep-11, tyra-2, mpz-1, far-1,
F15A4.10, ndg-4, zipt-2.1, C26B9.6, F45D3.2, nlp-18, clec-170, fbxb-83, tsp-6, mrp-7, F22B5.4, prdh-1, R13A1.10, cmd-1, ric-19, ZC449.4, nhr-71, F36D4.1, bug-1, egl-21, lin-5, R07A4.2, T27E4.1, ech-5, R13H4.5,
F25D1.5, T06F4.1, ptl-1, abts-3, comt-2, fbxa-154, F43G6.4, lgc-46, W01B11.6, npr-3, dbd-9, hot-8, F56F10.2, nssp-65, rimb-1, madf-5, F10D7.10, pghm-1, sem-4, rcan-1, Y54E10BL.3, C06A12.19, T10B5.4, Y48A6C.4, stg-1,
pes-7, F25B4.8, unc-10, cnx-1, srd-2, nssp-38, sng-1, nssp-60, slc-17.1, glna-3, T08G5.15, C05D9.4, Y67A10A.7
